induction of synaptic plasticity by chemical substance
Rattus norvegicus, Gene Ontology annotations

The process in which a chemical substance activates synaptic plasticity, the ability of synapses to change as circumstances require.

Identifier: GO:0051915
Synonyms: activation of synaptic plasticity by chemical substance
Parent terms: is a positive regulation of synaptic plasticity by chemical substance
Aspect: biological process
Evidence codes: IEP expression pattern

Genes annotated directly (1):
- Map1b (microtubule-associated protein 1B): involved in, IEP PMID:15374099
